Organism: Xenopus laevis
Source: Alliance of Genome Resources disease annotations
Evidence codes: IEA electronic annotation

Associated genes (3):
- tnfaip6.L (TNF alpha induced protein 6 L homeolog): implicated via orthology, IEA based on TNFAIP6 (Hsa)
- neurog1.L (neurogenin 1 L homeolog): implicated via orthology, IEA based on NEUROG1 (Hsa)
- tnfaip6.S (TNF alpha induced protein 6 S homeolog): implicated via orthology, IEA based on TNFAIP6 (Hsa)

Further genes annotated to more specific terms (136):
- agbl1.L (AGBL carboxypeptidase 1 L homeolog)
- agbl1.S (AGBL carboxypeptidase 1 S homeolog)
- aldh18a1.L (aldehyde dehydrogenase 18 family member A1 L homeolog)
- apoe.L (apolipoprotein E L homeolog)
- apoe.S (apolipoprotein E S homeolog)
- b3glct.L (beta 3-glucosyltransferase L homeolog)
- b3glct.S (beta 3-glucosyltransferase S homeolog)
- bdnf.L (brain-derived neurotrophic factor L homeolog)
- bdnf.S (brain-derived neurotrophic factor S homeolog)
- bmp4.L (bone morphogenetic protein 4 L homeolog)
- bmp4.S (bone morphogenetic protein 4 S homeolog)
- c3.L (complement C3 L homeolog)
- c3.S (complement C3 S homeolog)
- cat.2.L (catalase, gene 2 L homeolog)
- cat.2.S (catalase, gene 2 S homeolog)
- cat.3.L (catalase, gene 3 L homeolog)
- cat.3.S (catalase, gene 3 S homeolog)
- cat.L (catalase, gene 1 L homeolog)
- cdkn1a.L (cyclin-dependent kinase inhibitor 1A L homeolog)
- cdkn1a.S (cyclin-dependent kinase inhibitor 1A S homeolog)
- chrdl1.L (chordin-like 1 L homeolog)
- chrdl1.S (chordin-like 1 S homeolog)
- chst6.L (carbohydrate (N-acetylglucosamine 6-O) sulfotransferase 6 L homeolog)
- chst6.S (carbohydrate (N-acetylglucosamine 6-O) sulfotransferase 6 S homeolog)
- clu.L (clusterin L homeolog)
- cntf.L (ciliary neurotrophic factor L homeolog)
- col17a1.L (collagen, type XVII, alpha 1 L homeolog)
- col17a1.S (collagen, type XVII, alpha 1 S homeolog)
- col1a1.L (collagen, type I, alpha 1 L homeolog)
- col1a1.S (collagen, type I, alpha 1 S homeolog)
- col8a2.L (collagen, type VIII, alpha 2 L homeolog)
- col8a2.S (collagen, type VIII, alpha 2 S homeolog)
- cpamd8.L (C3 and PZP-like, alpha-2-macroglobulin domain containing 8 L homeolog)
- cxcl8a.L (C-X-C motif chemokine ligand 8a gene 1 L homeolog)
- cxcl8a.S (C-X-C motif chemokine ligand 8a gene 1 S homeolog)
- cyp1b1.L (cytochrome P450 family 1 subfamily B member 1 L homeolog)
- cyp1b1.S (cytochrome P450 family 1 subfamily B member 1 S homeolog)
- dcn.L (decorin L homeolog)
- dcn.S (decorin S homeolog)
- ddr2.L (discoidin domain receptor tyrosine kinase 2 L homeolog)
- ddr2.S (discoidin domain receptor tyrosine kinase 2 S homeolog)
- ddr2l.S (discoidin domain receptor tyrosine kinase 2 like S homeolog)
- elovl4.L (ELOVL fatty acid elongase 4 L homeolog)
- elovl4.S (ELOVL fatty acid elongase 4 S homeolog)
- fga.L (fibrinogen alpha chain L homeolog)
- fga.S (fibrinogen alpha chain S homeolog)
- fgf2.L (fibroblast growth factor 2 L homeolog)
- fgf2.S (fibroblast growth factor 2 S homeolog)
- foxc1.L (forkhead box C1 L homeolog)
- foxc1.S (forkhead box C1 S homeolog)
- foxe3.L (forkhead box E3 L homeolog)
- foxe3.S (forkhead box E3 S homeolog)
- gjb2.L (gap junction protein beta 2 L homeolog)
- gjb2.S (gap junction protein beta 2 S homeolog)
- grhl2.L (grainyhead like transcription factor 2 L homeolog)
- grhl2.S (grainyhead like transcription factor 2 S homeolog)
- gsn.L (gelsolin L homeolog)
- gsn.S (gelsolin S homeolog)
- gstm1.S (glutathione S-transferase mu 1 S homeolog)
- hgf.L (hepatocyte growth factor L homeolog)
- hgf.S (hepatocyte growth factor S homeolog)
- il10.L (interleukin 10 L homeolog)
- il10.S (interleukin 10 S homeolog)
- il1b.L (interleukin 1 beta L homeolog)
- il1b.S (interleukin 1 beta S homeolog)
- il6.L (interleukin 6 L homeolog)
- il6.S (interleukin 6 S homeolog)
- kdr.L (kinase insert domain receptor L homeolog)
- kdr.S (kinase insert domain receptor S homeolog)
- kera.L (keratocan L homeolog)
- kera.S (keratocan S homeolog)
- krt12.4.L (Keratin 12, gene 4 L homeolog)
- krt12.4.S (Keratin 12, gene 4 S homeolog)
- krt12.5.L (keratin 12, gene 5 L homeolog)
- krt12.5.S (keratin 12, gene 5 S homeolog)
- krt12.L (keratin 12, gene 1 L homeolog)
- loxhd1.L (llipoxygenase homology PLAT domains 1 L homeolog)
- loxhd1.S (lipoxygenase homology PLAT domains 1 S homeolog)
- maml1.L (mastermind like transcriptional coactivator 1 L homeolog)
- maml1.S (mastermind like transcriptional coactivator 1 S homeolog)
- mcoln1.L (mucolipin TRP cation channel 1 L homeolog)
- mcoln1.S (mucolipin TRP cation channel 1 S homeolog)
- mmp14.L (matrix metallopeptidase 14 L homeolog)
- mmp14.S (matrix metallopeptidase 14 S homeolog)
- mmp2.S (matrix metallopeptidase 2 S homeolog)
- mmp9.2.L (matrix metallopeptidase 9 gene 2 L homeolog)
- mmp9.2.S (matrix metallopeptidase 9 gene 2 S homeolog)
- mmp9.S (matrix metallopeptidase 9 gene 1 S homeolog)
- muc5ac.L (mucin 5AC, oligomeric mucus/gel-forming L homeolog)
- muc5ac.S (mucin 5AC, oligomeric mucus/gel-forming S homeolog)
- ogg1.L (8-oxoguanine DNA glycosylase L homeolog)
- ovol2.L (ovo like zinc finger 2 L homeolog)
- ovol2.S (ovo like zinc finger 2 S homeolog)
- pax6.L (paired box 6 L homeolog)
- pax6.S (paired box 6 S homeolog)
- pecam1.L (platelet and endothelial cell adhesion molecule 1 L homeolog)
- pecam1.S (platelet and endothelial cell adhesion molecule 1 S homeolog)
- pikfyve.L (phosphoinositide kinase, FYVE finger containing L homeolog)
- pitx2.L (paired like homeodomain 2 L homeolog)
- pitx2.S (paired like homeodomain 2 S homeolog)
- pitx3.L (paired like homeodomain 3 L homeolog)
- pitx3.S (paired like homeodomain 3 S homeolog)
- plcb3.L (phospholipase C beta 3 L homeolog)
- prdm5.L (PR domain 5 L homeolog)
- prdx3.L (peroxiredoxin 3 L homeolog)
- prdx3.S (peroxiredoxin 3 S homeolog)
- pxdn.L (peroxidasin L homeolog)
- pxdn.S (peroxidasin S homeolog)
- pycr1.L (pyrroline-5-carboxylate reductase family, member 1 L homeolog)
- serpinf1.L (serpin peptidase inhibitor, clade F (alpha-2 antiplasmin, pigment epithelium derived factor), member 1 L homeolog)
- slc4a11.L (solute carrier family 4 member 11 L homeolog)
- slc4a11.S (solute carrier family 4 member 11 S homeolog)
- tcf4.L (transcription factor 4 L homeolog)
- tcf4.S (transcription factor 4 S homeolog)
- tead1.L (TEA domain family member 1 (SV40 transcriptional enhancer factor) L homeolog)
- tead1.S (TEA domain family member 1 (SV40 transcriptional enhancer factor) S homeolog)
- tgfbi.L (transforming growth factor beta induced L homeolog)
- tgfbi.S (transforming growth factor beta induced S homeolog)
- tlr2.L (toll like receptor 2 L homeolog)
- tlr2.S (toll like receptor 2 S homeolog)
- tnf.L (tumor necrosis factor L homeolog)
- tnf.S (tumor necrosis factor S homeolog)
- tp53.L (tumor protein p53 L homeolog)
- tp53.S (tumor protein p53 S homeolog)
- ubiad1.L (UbiA prenyltransferase domain containing 1 L homeolog)
- ubiad1.S (UbiA prenyltransferase domain containing 1 S homeolog)
- vegfa.L (vascular endothelial growth factor A L homeolog)
- vegfa.S (vascular endothelial growth factor A S homeolog)
- vegfc.L (vascular endothelial growth factor C L homeolog)
- vegfc.S (vascular endothelial growth factor C S homeolog)
- vsx1.L (visual system homeobox 1 L homeolog)
- vsx1.S (visual system homeobox 1 S homeolog)
- zeb1.L (zinc finger E-box binding homeobox 1 L homeolog)
- zeb1.S (zinc finger E-box binding homeobox 1 S homeolog)
- znf469.L (zinc finger protein 469 L homeolog)
- znf469.S (zinc finger protein 469 S homeolog)

Disease: corneal disease
An eye disease that affects the cornea, which is the transparent surface of the eye that assists in light refraction.
Identifier: DOID:10124
Synonyms: corneal diseases
Parent terms: is a eye disease
Child terms with annotated genes: pterygium (23); sclerocornea (19); cornea plana (2); megalocornea (2); ring dermoid of cornea (2); keratoconus (16); trachoma (8); corneal neovascularization (8); corneal degeneration (2); corneal dystrophy (54); keratitis (24); Brittle Cornea Syndrome (3); Corneal Opacity (12)
